Set: B cell differentiation
Species: Homo sapiens
Database: Harmonizome dataset GO Biological Process Annotations 2023
Description: The process in which a precursor cell type acquires the specialized features of a B cell. A B cell is a lymphocyte of B lineage with the phenotype CD19-positive and capable of B cell mediated immunity. (Gene Ontology, GO_0030183)
Link: http://amigo.geneontology.org/amigo/term/GO_0030183
Set type: biological process
Association: gene-biological process associations from curated gene annotations
Measurement: association by literature curation

Genes (69):
ZBTB7A, IFNA8, PTPRJ, SLC25A5, PIK3R3, PLCG2, ADAM17, IL11, IFNA17, IL4, PTPRC, BLNK, AQP8, IFNA14, IFNA1, ITGB1, FNIP1, NHEJ1, TOP2B, HDAC9, SLC39A7, PTPN2, TCF3, ITGA4, CEBPG,
LYL1, IFNA2, PAX5, CLCF1, RAG2, PIK3R2, IFNA5, IFNE, FLT3, IFNB1, NFAM1, MS4A1, VCAM1, IFNA4, AICDA, JAK3, RAG1, KLF6, PIK3CD, ADGRG3, PIK3R1, MSH2, IFNA21, IFNA6, IFNA10,
IFNK, KIT, CR2, HDAC5, GPS2, SYVN1, HDAC4, DNAJB9, DCAF1, HHEX, CD79B, IFNW1, IL10, TPD52, CD79A, RABL3, IFNA16, IFNA7, IRF2BP2
